Gene set: Domain of unknown function DUF4599
Species: Homo sapiens
Database: Enrichr library InterPro Domains 2019
Set type: genes whose proteins contain a domain or belong to a family
Resource: https://www.ebi.ac.uk/interpro/

Genes (13):
- SPATA31A1 (SPATA31 subfamily A member 1)
- SPATA31D3 (SPATA31 subfamily D member 3)
- SPATA31A6 (SPATA31 subfamily A member 6)
- SPATA31F1 (SPATA31 subfamily F member 1)
- SPATA31F3 (SPATA31 subfamily F member 3)
- SPATA31C1 (SPATA31 subfamily C member 1)
- SPATA31E1 (SPATA31 subfamily E member 1)
- SPATA31C2 (SPATA31 subfamily C member 2)
- SPATA31A3 (SPATA31 subfamily A member 3)
- SPATA31D4 (SPATA31 subfamily D member 4)
- SPATA31A5 (SPATA31 subfamily A member 5)
- SPATA31A7 (SPATA31 subfamily A member 7)
- SPATA31D1 (SPATA31 subfamily D member 1)
